PMC9414743-NIHMS1797327-supplement-7.xlsx-Overlap Genes-enza Dn Tp53 Dn
Homo sapiens, Enrichr library Rummagene signatures

Study: PMC9414743
Set type: gene sets mined from supplementary tables of open-access papers
Resource: https://rummagene.com/

Labelled down (203):
STK36, LRRIQ1, HELLS, HNRNPA1L3, CDCA7L, NRARP, MMAB, KLHL31, RTL8C, THRSP, RPS27L, VPS37B, CD33, SLC25A45, SFT2D3, NMU, SIGLEC6, B4GALNT4, SFTPA1, CFAP20DC, ITPA, CLDN8, KCND2, SLC39A4, ZBTB45,
ITGA6, LCLAT1, SPATA33, TMEM185B, CEL, RPL18A, PPP1R14B, OBP2A, PHLDA3, HMGN5, RTL8B, FLNA, RPS6KA4, RTN4RL2, ADCK1, USP6NL, LDHA, CDK4, TLCD3A, SPTBN2, MEX3A, KHSRP, ELOVL6, FBXW9, AKAP7,
CLK2, IQGAP3, AVEN, SFXN4, ZBTB44, POLA1, ZNF672, HMG20B, WDR54, MNS1, EPSTI1, FERMT1, GRIN1, AKAP1, TMEM250, DGKH, DUSP23, PRKDC, YEATS4, ADH1C, PPIA, ACTA2, ABCB10, CTSV, TMSB15A,
CTSL, TNRC6A, BAX, TANC1, WNT10A, PRR7, SPC24, MT1X, HNRNPA1L2, ULK3, TRAK1, ELF5, PRKY, RPL10A, GJB1, TMTC4, MDM2, FZD8, DGKB, BRIP1, TP73, TBX1, CPNE7, IGSF9, RALYL,
CEP128, HNRNPA1, EEFSEC, RFX6, COQ2, SNRPF, ADH1B, SMPDL3B, SPATA18, PLOD2, SFTPA2, OBP2B, THG1L, DYNC2I2, TDRD1, CUEDC2, TFAP4, NFYC, CENPH, ADH1A, RTL8A, TBX10, TMEM45A, PRRC1, MT2A,
PHGR1, SLC22A3, LRRC45, FAM81A, LIF, KDM2B, CCN1, TRIT1, HEPH, RPS27A, GNAI1, TSEN2, NOL9, MRPS2, CDCA7, PDK1, KDM2A, CD4, PRMT3, DIAPH3, VASH2, CDT1, HMGB2, THOC6, AK4,
DCPS, MIPEP, FIBP, QDPR, LSM7, SLC16A14, HK2, DDB2, MAPK15, METAP1D, CENPF, RTL6, DIO1, AREL1, BEND3, SAAL1, GATD3, MACROH2A2, CDKN2C, KIAA1671, HAUS5, SLC29A2, FBRSL1, NREP, HMGB1,
SLC6A11, MND1, SPIN4, ADK, CABIN1, RCC1, PIGM, KCNN2, CREB3L4, SLC19A2, TRIM65, HSBP1L1, AK4P3, CLCN2, GIT1, PRKX, TMEM238, CCDC34, FDPS, APLN, TP53, PRDX4, NSD1, FYB2, PLEKHS1,
ALDH16A1, FAM216A, TM4SF1
